# Axonal Spheroids MP:0010047

Organism: Mus musculus
Source: Enrichr library MGI Mammalian Phenotype Level 4 2024
Set type: genes associated with a phenotype
Resource: http://www.informatics.jax.org/

Genes (15):
- Csf1r (colony stimulating factor 1 receptor)
- Dock3 (dedicator of cyto-kinesis 3)
- Dst (dystonin)
- Fuca1 (fucosidase, alpha-L- 1, tissue)
- Galc (galactosylceramidase)
- Gnptab (N-acetylglucosamine-1-phosphate transferase, alpha and beta subunits)
- Matr3 (matrin 3)
- Psap (prosaposin)
- Mtcl1 (microtubule crosslinking factor 1)
- Ndufs4 (NADH:ubiquinone oxidoreductase core subunit S4)
- Npc1 (NPC intracellular cholesterol transporter 1)
- Pla2g6 (phospholipase A2, group VI)
- Plp1 (proteolipid protein (myelin) 1)
- Pycr2 (pyrroline-5-carboxylate reductase family, member 2)
- Tecpr2 (tectonin beta-propeller repeat containing 2)
